movement variant
Caenorhabditis elegans, WormBase phenotype annotations

Variations in the process by which an organism travels from one location to another compared to control.

Identifier: WBPhenotype:0001206
Parent terms: is a organism behavior variant
Child terms with annotated genes: locomotion variant (2012); localized movement variant (322); swimming variant (99); enhanced locomotion defective (2)
Further genes annotated only to more specific terms: 2039

Genes whose perturbation gives this phenotype (18):
- tba-1 (Tubulin alpha chain): (allele) WBPaper00038487
- pat-3 (Integrin beta pat-3): (allele) WBPaper00060074
- acsd-1 (2-amino-3-carboxymuconate-6-semialdehyde decarboxylase): (allele) WBPaper00038487
- prdx-3 (putative peroxiredoxin prdx-3): (RNAi) WBPaper00042452
- unc-23 (BAG domain-containing protein): (allele) WBPaper00057268
- unc-43 (Calcium/calmodulin-dependent protein kinase II association-domain domain-containing protein;Calcium/calmodulin-dependent protein kinase type II): (allele) WBPaper00065929
- unc-78 (Actin-interacting protein 1): (allele) WBPaper00032338
- unc-64 (Syntaxin-1A homolog): (allele) WBPaper00038487
- src-1 (Tyrosine protein-kinase src-1): (allele) WBPaper00038487
- unc-60 (Actin-depolymerizing factor 2): (allele) WBPaper00032338
- egl-30 (Guanine nucleotide-binding protein subunit alpha): (allele) WBPaper00032082
- malt-1 (Mucosa-associated lymphoid tissue lymphoma translocation protein 1): (RNAi) WBPaper00054682
- mev-1 (Succinate dehydrogenase cytochrome b560 subunit, mitochondrial): (allele) WBPaper00045266
- lev-11 (Levamisole resistant protein 11;Tropomyosin;Tropomyosin isoforms a/b/d/f;Tropomyosin isoforms c/e): (RNAi) WBPaper00005168
- lgc-46 (putative ligand-gated ion channel 46): (allele) WBPaper00038487
- bpr-1: (allele) WBPaper00024241
- wdr-23 (DDB1- and CUL4-associated factor 11 homolog): (allele) WBPaper00042215
- sec-10 (Exocyst complex component 5): (allele) WBPaper00045906
